Gene set: LINGO2
Species: Homo sapiens
Database: Enrichr library BioPlex 2017
Set type: proteins that physically interact with the named protein or belong to its complex
Resource: http://bioplex.hms.harvard.edu/

Genes (11):
- CNPY3 (canopy FGF signaling regulator 3)
- GAPDHS (glyceraldehyde-3-phosphate dehydrogenase, spermatogenic)
- LGALS1 (galectin 1)
- LINGO1 (leucine rich repeat and Ig domain containing 1)
- LMAN2L (lectin, mannose binding 2 like)
- NAXD (NAD(P)HX dehydratase)
- PTPRD (protein tyrosine phosphatase receptor type D)
- SLC34A2 (solute carrier family 34 member 2)
- SMURF2 (SMAD specific E3 ubiquitin protein ligase 2)
- STK11IP (serine/threonine kinase 11 interacting protein)
- TRIM11 (tripartite motif containing 11)
